Organism: Sus scrofa
Source: Gene Ontology annotations
Aspect: molecular function
Evidence codes: IEA electronic annotation

Genes annotated directly (1):
- RNase_MRP: enables, IEA

Complexes and other annotated entities (3):
- RNase MRP (ENSSSCG00005046185.1, ENSSSCG00030051318.1, ENSSSCG00060019132.1): enables, IEA
- RNase MRP (ENSSSCG00015010236.1, ENSSSCG00050004170.1): enables, IEA
- RNase MRP (ENSSSCG00025057786.1): enables, IEA

GO term: ribonuclease MRP activity
Catalysis of the site-specific cleavage of RNA by a catalytic RNA-mediated mechanism; substrates include the A3 site in the ITS1 of pre-rRNA.
Identifier: GO:0000171
Synonyms: RNase MRP
Parent terms: is a RNA endonuclease activity; is a hydrolase activity, acting on ester bonds
